Organism: Caenorhabditis elegans
Source: WormEnrichr library RNAi Phenotypes WormBase 2018
Set type: genes associated with a phenotype

Genes (32):
abts-1 air-1 atg-3 atg-4.1 atg-7 fasn-1 gpr-1 gpr-2 him-14 ima-3 lgg-1 lgg-2 lgg-3 lin-5 mbk-2 meg-1 mei-1 mep-1 mes-1 nmy-2 nos-2 par-1 par-5 rpn-1 sepa-1
snr-1 snr-2 snr-3 snr-4 snr-5 snr-6 snr-7

Gene list: P granule localization defective WBPhenotype:0001302
